Organism: Homo sapiens
Source: Harmonizome dataset PhosphoSitePlus Substrates of Kinases
Set type: kinase
Association: substrate-kinase associations from low-throughput or high-throughput phosphoproteomics data
Measurement: association by data aggregation

Genes (10):
CAMK2A, CDKN1B, EIF4G3, GCM1, HDAC5, HDAC7, HDAC9, LIPE, MYL9, RPS19

Gene list: CAMK1
calcium/calmodulin-dependent protein kinase I. Calcium/calmodulin-dependent protein kinase I is expressed in many tissues and is a component of a calmodulin-dependent protein kinase cascade. Calcium/calmodulin directly activates calcium/calmodulin-dependent protein kinase I by binding to the enzyme and indirectly promotes the phosphorylation and synergistic activation of the enzyme by calcium/calmodulin-dependent protein kinase I kinase. [provided by RefSeq, Jul 2008] (NCBI Entrez Gene Database, 8536)
Link: http://www.ncbi.nlm.nih.gov/gene/8536
